# resistance to chemicals: increased (2,4-diacetylphloroglucinol)

Organism: Saccharomyces cerevisiae S288C
Source: Saccharomyces Genome Database phenotype annotations

Genes whose perturbation gives this phenotype (136):
- YLR125W (uncharacterized protein): null, systematic mutation set PMID:23445507
- RAD52 (recombinase RAD52): null, systematic mutation set PMID:23445507
- NDE2 (NADH-ubiquinone reductase (H(+)-translocating) NDE2): null, systematic mutation set PMID:23445507
- RPL8B (60S ribosomal protein eL8 RPL8B): null, systematic mutation set PMID:23445507
- RKM2 (protein-lysine N-methyltransferase): null, systematic mutation set PMID:23445507
- MYG1 (Myg1p): null, systematic mutation set PMID:23445507
- TOG1 (Tog1p): null, systematic mutation set PMID:23445507
- RAD33 (Rad33p): null, systematic mutation set PMID:23445507
- IKI3 (Elongator subunit IKI3): null, systematic mutation set PMID:23445507
- KTR4 (putative mannosyltransferase): null, systematic mutation set PMID:23445507
- SCT1 (bifunctional glycerol-3-phosphate/glycerone-phosphate O-acyltransferase SCT1): null, systematic mutation set PMID:23445507
- DRN1 (Drn1p): null, systematic mutation set PMID:23445507
- OM14 (Om14p): null, systematic mutation set PMID:23445507
- CLU1 (translation initiation factor 3 subunit CLU1): null, systematic mutation set PMID:23445507
- ENO1 (phosphopyruvate hydratase ENO1): null, systematic mutation set PMID:23445507
- SLA1 (cytoskeletal protein-binding protein SLA1): null, systematic mutation set PMID:23445507
- YER186C (uncharacterized protein): null, systematic mutation set PMID:23445507
- DIA3 (putative acid phosphatase DIA3): null, systematic mutation set PMID:23445507
- TPO4 (Tpo4p): null, systematic mutation set PMID:23445507
- UBR2 (putative ubiquitin-protein ligase UBR2): null, systematic mutation set PMID:23445507
- CPT1 (diacylglycerol cholinephosphotransferase): null, systematic mutation set PMID:23445507
- BTS1 (farnesyltranstransferase): null, systematic mutation set PMID:23445507
- RPL37B (60S ribosomal protein eL37 RPL37B): null, systematic mutation set PMID:23445507
- ADR1 (DNA-binding transcription factor ADR1): null, systematic mutation set PMID:23445507
- MEK1 (serine/threonine protein kinase MEK1): null, systematic mutation set PMID:23445507
- YNL011C (uncharacterized protein): null, systematic mutation set PMID:23445507
- TDA9 (Tda9p): null, systematic mutation set PMID:23445507
- CLG1 (Clg1p): null, systematic mutation set PMID:23445507
- END3 (End3p): null, systematic mutation set PMID:23445507
- CPA1 (carbamoyl-phosphate synthase (glutamine-hydrolyzing) CPA1): null, systematic mutation set PMID:23445507
- HIT1 (Hit1p): null, systematic mutation set PMID:23445507
- YOL075C (uncharacterized protein): null, systematic mutation set PMID:23445507
- MDM12 (ERMES complex subunit MDM12): null, systematic mutation set PMID:23445507
- MSH6 (mismatch repair ATPase MSH6): null, systematic mutation set PMID:23445507
- RTS1 (protein phosphatase 2A regulatory subunit RTS1): null, systematic mutation set PMID:23445507
- NSG1 (Nsg1p): null, systematic mutation set PMID:23445507
- YIP5 (Yip5p): null, systematic mutation set PMID:23445507
- USV1 (Usv1p): null, systematic mutation set PMID:23445507
- YDC1 (alkaline dihydroceramidase): null, systematic mutation set PMID:23445507
- RSC2 (Rsc2p): null, systematic mutation set PMID:23445507
- YFS1 (Yfs1p): null, systematic mutation set PMID:23445507
- BEM4 (Bem4p): null, systematic mutation set PMID:23445507
- NSR1 (Nsr1p): null, systematic mutation set PMID:23445507
- RPS6B (40S ribosomal protein eS6 RPS6B): null, systematic mutation set PMID:23445507
- CKB1 (casein kinase 2 regulatory subunit CKB1): null, systematic mutation set PMID:23445507
- PAL1 (Pal1p): null, systematic mutation set PMID:23445507
- PUG1 (Pug1p): null, systematic mutation set PMID:23445507
- CUE3 (Cue3p): null, systematic mutation set PMID:23445507
- ATG40 (Atg40p): null, systematic mutation set PMID:23445507
- HUL5 (ubiquitin-ubiquitin ligase HUL5): null, systematic mutation set PMID:23445507
- SKI8 (SKI complex subunit WD repeat protein SKI8): null, systematic mutation set PMID:23445507
- SHE1 (She1p): null, systematic mutation set PMID:23445507
- BUD16 (putative pyridoxal kinase BUD16): null, systematic mutation set PMID:23445507
- VTS1 (Vts1p): null, systematic mutation set PMID:23445507
- TIF4631 (translation initiation factor eIF4G): null, systematic mutation set PMID:23445507
- MET2 (homoserine O-acetyltransferase): null, systematic mutation set PMID:23445507
- RGL1 (Rgl1p): null, systematic mutation set PMID:23445507
- VMS1 (Vms1p): null, systematic mutation set PMID:23445507
- RPP2B (ribosomal protein P2 RPP2B): null, systematic mutation set PMID:23445507
- LDH1 (triacylglycerol lipase): null, systematic mutation set PMID:23445507
- STB5 (Stb5p): null, systematic mutation set PMID:23445507
- GRX8 (glutathione-disulfide reductase GRX8): null, systematic mutation set PMID:23445507
- VAN1 (Van1p): null, systematic mutation set PMID:23445507
- ORM2 (sphingolipid homeostasis protein ORM2): null, systematic mutation set PMID:23445507
- MEP3 (ammonium permease MEP3): null, systematic mutation set PMID:23445507
- BUB3 (Bub3p): null, systematic mutation set PMID:23445507
- NCS6 (Ncs6p): null, systematic mutation set PMID:23445507
- COX16 (Cox16p): null, systematic mutation set PMID:23445507
- CIN1 (Cin1p): null, systematic mutation set PMID:23445507
- OPY1 (Opy1p): null, systematic mutation set PMID:23445507
- UBC13 (E2 ubiquitin-conjugating protein UBC13): null, systematic mutation set PMID:23445507
- AFI1 (Afi1p): null, systematic mutation set PMID:23445507
- ARO1 (pentafunctional protein ARO1p): null, systematic mutation set PMID:23445507
- LYS2 (L-aminoadipate-semialdehyde dehydrogenase): null, systematic mutation set PMID:23445507
- MAL32 (alpha-glucosidase MAL32): null, systematic mutation set PMID:23445507
- FLC3 (putative flavin adenine dinucleotide transporter): null, systematic mutation set PMID:23445507
- TYE7 (Tye7p): null, systematic mutation set PMID:23445507
- SWC7 (Swc7p): null, systematic mutation set PMID:23445507
- ISW2 (DNA translocase): null, systematic mutation set PMID:23445507
- ALD6 (aldehyde dehydrogenase (NADP(+)) ALD6): null, systematic mutation set PMID:23445507
- VPS55 (Vps55p): null, systematic mutation set PMID:23445507
- ASG1 (Asg1p): null, systematic mutation set PMID:23445507
- CIN8 (kinesin motor protein CIN8): null, systematic mutation set PMID:23445507
- XRS2 (Xrs2p): null, systematic mutation set PMID:23445507
- DET1 (acid phosphatase DET1): null, systematic mutation set PMID:23445507
- OCA4 (Oca4p): null, systematic mutation set PMID:23445507
- ATE1 (arginyltransferase): null, systematic mutation set PMID:23445507
- FIT2 (Fit2p): null, systematic mutation set PMID:23445507
- GCN2 (serine/threonine-protein kinase GCN2): null, systematic mutation set PMID:23445507
- SIZ1 (SUMO ligase SIZ1): null, systematic mutation set PMID:23445507
- VAM7 (Vam7p): null, systematic mutation set PMID:23445507
- UBX3 (clathrin-mediated endocytosis regulator UBX3): null, systematic mutation set PMID:23445507
- GSM1 (Zn(II)2Cys6 transcription factor GSM1): null, systematic mutation set PMID:23445507
- CGR1 (Cgr1p): null, systematic mutation set PMID:23445507
- ADK2 (adenylate kinase ADK2): null, systematic mutation set PMID:23445507
- ADK1 (adenylate kinase ADK1): null, systematic mutation set PMID:23445507
- EAF3 (Eaf3p): null, systematic mutation set PMID:23445507
- SLH1 (RNA helicase): null, systematic mutation set PMID:23445507
- DIA2 (DNA-binding SCF ubiquitin ligase subunit DIA2): null, systematic mutation set PMID:23445507
- ITC1 (Itc1p): null, systematic mutation set PMID:23445507
- ELP3 (Elongator subunit ELP3): null, systematic mutation set PMID:23445507
- YDL086W (carboxymethylenebutenolidase): null, systematic mutation set PMID:23445507
- TBS1 (Tbs1p): null, systematic mutation set PMID:23445507
- INA17 (Ina17p): null, systematic mutation set PMID:23445507
- RAD55 (putative DNA-dependent ATPase RAD55): null, systematic mutation set PMID:23445507
- NAT3 (peptide alpha-N-acetyltransferase complex B subunit NAT3): null, systematic mutation set PMID:23445507
- GDE1 (glycerophosphocholine phosphodiesterase): null, systematic mutation set PMID:23445507
- DLD3 (D-lactate dehydrogenase): null, systematic mutation set PMID:23445507
- YBR242W (5'-deoxynucleotidase): null, systematic mutation set PMID:23445507
- HTC1 (Htc1p): null, systematic mutation set PMID:23445507
- RPS30A (40S ribosomal protein eS30 RPS30A): null, systematic mutation set PMID:23445507
- GIP3 (protein phosphatase regulator GIP3): null, systematic mutation set PMID:23445507
- SBE2 (Sbe2p): null, systematic mutation set PMID:23445507
- SPT2 (Spt2p): null, systematic mutation set PMID:23445507
- TMT1 (trans-aconitate 3-methyltransferase): null, systematic mutation set PMID:23445507
- UBC11 (putative E2 ubiquitin-protein ligase UBC11): null, systematic mutation set PMID:23445507
- SSN2 (Ssn2p): null, systematic mutation set PMID:23445507
- SSE1 (adenyl-nucleotide exchange factor SSE1): null, systematic mutation set PMID:23445507
- OCA1 (putative tyrosine protein phosphatase OCA1): null, systematic mutation set PMID:23445507
- TGL5 (triacylglycerol lipase): null, systematic mutation set PMID:23445507
- EMP70 (Emp70p): null, systematic mutation set PMID:23445507
- HOS2 (histone deacetylase HOS2): null, systematic mutation set PMID:23445507
- RPS16B (40S ribosomal protein uS9 RPS16B): null, systematic mutation set PMID:23445507
- MET18 (Met18p): null, systematic mutation set PMID:23445507
- MMS1 (Mms1p): null, systematic mutation set PMID:23445507
- YGL138C (uncharacterized protein): null, systematic mutation set PMID:23445507
- GLN3 (nitrogen-responsive transcriptional regulator GLN3): null, systematic mutation set PMID:23445507
- BUD23 (18S rRNA (guanine1575-N7)-methyltransferase): null, systematic mutation set PMID:23445507
- REX3 (RNA exonuclease): null, systematic mutation set PMID:23445507
- UMP1 (Ump1p): null, systematic mutation set PMID:23445507
- YBR138C (uncharacterized protein): null, systematic mutation set PMID:23445507
- TIM18 (Tim18p): null, systematic mutation set PMID:23445507
- YPL077C (uncharacterized protein): null, systematic mutation set PMID:23445507
- PEX25 (Pex25p): null, systematic mutation set PMID:23445507
- RPS6A (40S ribosomal protein eS6 RPS6A): null, systematic mutation set PMID:23445507
- MBP1 (transcription factor MBP1): null, systematic mutation set PMID:23445507

Parent terms: is a resistance to chemicals: increased
